Organism: Candidozyma auris
Source: Gene Ontology annotations
Aspect: cellular component
Evidence codes: IEA electronic annotation

Genes annotated directly: located in, IEA (4):
B9J08_001888, B9J08_005130, CJI97_002549, CJI97_005214

Further genes annotated to more specific terms (4):
B9J08_000485, B9J08_002223, B9J08_003034, B9J08_003424

GO term: spindle pole
Either of the ends of a spindle, where spindle microtubules are organized; usually contains a microtubule organizing center and accessory molecules, spindle microtubules and astral microtubules.
Identifier: GO:0000922
Parent terms: is a cellular anatomical structure; part of spindle
Child terms with annotated genes: polar microtubule (1); meiotic spindle pole (4); mitotic spindle pole (1)
